Organism: Homo sapiens
Source: Enrichr library DepMap WG CRISPR Screens Broad CellLines 2019
Set type: genes whose CRISPR knockout reduces the fitness of a cancer cell line
Resource: https://depmap.org/

Genes (318):
RAB18, DDN, GTF2H2, CLK2, CAMLG, KCNC4, FH, PMM2, CD2BP2, PDS5B, CRK, SLC25A1, COA5, OST4, MRPL46, NPC1L1, GAB2, PABIR1, UXS1, MXRA7, AXL, DPH2, PRODH, MRPS28, ZBTB45,
LTB4R2, KRT17, ZNF335, ADSS2, PRPF39, LIN52, TP53TG3C, HSPA8, GOLGA6L6, SNRPB2, GPI, DPY30, FIG4, DPM3, SMURF2, ZNF638, PAGR1, ASNS, CHTOP, USP17L5, LSM10, ADAT3, MRPS2, SBK1, KCND3,
CR1L, GNPNAT1, RFK, SEPHS1, APC, PAXIP1, ARMC6, MTRNR2L1, FOXL2, ATP6V0D1, RHOF, KIF22, BCAN, GFPT1, YPEL1, ALDH18A1, VTI1B, GTSE1, SMCHD1, ANKRD17, TRNAU1AP, PPP1R14B, SNAP29, CHLSN, XPOT,
PFDN4, RMND5A, HAO2, KIDINS220, GOLGA6D, COQ7, ARMC5, GATAD2A, NPIPA5, GNB1, SDHAF1, ANP32E, DLST, PEX1, ARPC2, CDRT15P3, OR7G2, FDX1, INTS12, USP1, TBL1XR1, KMT2D, ACTR3, FANCM, ARF1,
VPS4B, UCHL5, E2F3, FDX2, FCGR1BP, SLC29A4, CERS2, CS, UQCR10, ABT1, BOLA2, WASHC5, SSB, CCDC78, TEPSIN, RPL22L1, PSG8, PXN, MPI, WWTR1, MIDN, MRPL23, C19orf25, HEXIM1, ATP6V0E1,
POLE3, GPATCH1, WAPL, DPM1, ZNF133, LIAS, IGSF3, NAGLU, VPS54, BRAT1, UTP6, SLC25A19, OR2A1, TMX1, EGLN1, FCHO2, TRIP13, MSRB1, XYLT2, H2AC18, CCDC51, PGLS, GJD4, SGPP1, ZBTB7A,
OTX1, GCSH, HERC2, RPP25L, RFC1, TBP, UPF3A, MYCBP, SYT15, EMC2, CCDC32, ARID3A, ABCD4, CDC42SE1, ENSA, COMMD8, UMPS, NAT8, WDR48, GPR61, GGT1, BRPF1, GEMIN2, BNIP2, PGM5,
WASHC3, TRMT61A, UAP1, PDS5A, ANKH, HS6ST1, DCPS, WASHC4, CPAMD8, CASC3, HNRNPA2B1, RHEB, TNS3, H2AC14, COG7, C12orf56, EGLN2, CDC50A, DPPA5, GART, MEN1, POLR1G, ISYNA1, GSTA2, CDV3,
PAICS, GOLGA6L10, GNB2, SLBP, KLF7, SPTSSA, TPH2, TNPO1, FOSL1, ZC3H13, GTF3C3, LIN54, LEO1, MEX3A, EIF5AL1, PFAS, PALB2, SOS1, RBM4, INO80B, H2BC18, RAD50, MRPL37, NPIPB6, TUBA4A,
MEAF6, KAT7, RANBP1, WDR54, ARHGEF7, PIGH, MCM10, WDR83OS, IKBKB, SAP130, ANKS6, MINDY2, SLC4A5, IPPK, IDH3A, MZF1, RNF31, ALG8, BRD8, UBE2C, CCNC, COX11, FPGS, ALG12, CA5A,
USE1, ERMP1, AQP10, MRPL47, IWS1, GNPTAB, KIAA1143, RPIA, MAP3K7, PDCL, CAD, NAMPT, RPUSD4, ALG6, SRD5A3, CARD10, LARP4, SLC25A28, DLD, EPC2, PSAT1, SCNM1, DNAJC13, RAB10, ZNF506,
UBE2Q1, LARP1, MAEA, BET1, CREBBP, CYB5B, SREBF2, EIF3J, PPP2R2A, FBXO11, RELA, CTSB, UBE2S, NPC1, MAD2L1BP, DNAJA1, NDUFS1, CRAMP1, SAMD4B, UGCG, OGDH, CHUK, EFR3A, UBE3D, PHKG1,
MTHFD1, LIPT1, ELP4, EMC6, RBX1, ATIC, NCOA4, KCNA10, JUN, ZNHIT1, CTU1, TMEM127, ZNF658, SPG21, CTDNEP1, LINC02875, EAPP, DDX19B

Set: 647V
